Organism: Homo sapiens
Source: Harmonizome dataset HMDB Metabolites of Enzymes
Set type: metabolite
Association: protein-metabolite associations by manual literature curation
Measurement: association by literature curation

Genes (34):
- APOA1 (apolipoprotein A1)
- APOA4 (apolipoprotein A4)
- APOA5 (apolipoprotein A5)
- APOB (apolipoprotein B)
- APOC3 (apolipoprotein C3)
- APOE (apolipoprotein E)
- CD36 (CD36 molecule (CD36 blood group))
- CEL (carboxyl ester lipase)
- CES1 (carboxylesterase 1)
- CETP (cholesteryl ester transfer protein)
- CPT1A (carnitine palmitoyltransferase 1A)
- CPT1B (carnitine palmitoyltransferase 1B)
- CPT2 (carnitine palmitoyltransferase 2)
- DGAT1 (diacylglycerol O-acyltransferase 1)
- DGAT2 (diacylglycerol O-acyltransferase 2)
- LIPA (lipase A, lysosomal acid type)
- LIPC (lipase C, hepatic type)
- LIPE (lipase E, hormone sensitive type)
- LIPF (lipase F, gastric type)
- LIPG (lipase G, endothelial type)
- LPL (lipoprotein lipase)
- MGLL (monoglyceride lipase)
- MOGAT1 (monoacylglycerol O-acyltransferase 1)
- MOGAT2 (monoacylglycerol O-acyltransferase 2)
- MOGAT3 (monoacylglycerol O-acyltransferase 3)
- MTTP (microsomal triglyceride transfer protein)
- P4HB (prolyl 4-hydroxylase subunit beta)
- PLB1 (phospholipase B1)
- PNLIP (pancreatic lipase)
- PNLIPRP1 (pancreatic lipase related protein 1)
- PNLIPRP2 (pancreatic lipase related protein 2 (gene/pseudogene))
- PNPLA3 (patatin like domain 3, 1-acylglycerol-3-phosphate O-acyltransferase)
- PNPLA4 (patatin like domain 4, phospholipase and triacylglycerol lipase)
- SLC27A1 (solute carrier family 27 member 1)

Gene set: TG(20:2n6/18:3(9Z,12Z,15Z)/20:5(5Z,8Z,11Z,14Z,17Z))
Link: http://www.hmdb.ca/metabolites/HMDB53572
